# protein localization to cell cortex

Organism: Sus scrofa
Source: Gene Ontology annotations
Aspect: biological process
Evidence codes: IEA electronic annotation

A process in which a protein is transported to, or maintained in, the cell cortex.

Genes annotated directly (1):
- EZR (ezrin): involved in, IEA

Identifier: GO:0072697
Synonyms: protein localisation to cell cortex
Parent terms: is a protein localization to cell periphery
